Masa Syndrome (Disorder)
Homo sapiens, Harmonizome dataset DisGeNET Gene-Disease Associations

Link: https://www.disgenet.org/browser/0/1/0/C0795953
Set type: disease
Association: gene-disease associations curated from genetic association studies
Measurement: genetic association by data aggregation from genome-wide association and other genetic association studies

Genes (16):
- ASRGL1 (asparaginase and isoaspartyl peptidase 1)
- CALM1 (calmodulin 1)
- CALM2 (calmodulin 2)
- CALM3 (calmodulin 3)
- CAMKMT (calmodulin-lysine N-methyltransferase)
- CANX (calnexin)
- ENOPH1 (enolase-phosphatase 1)
- F7 (coagulation factor VII)
- F8 (coagulation factor VIII)
- KRIT1 (KRIT1 ankyrin repeat containing)
- L1CAM (L1 cell adhesion molecule)
- PDXP (pyridoxal phosphatase)
- PLP1 (proteolipid protein 1)
- PRDX5 (peroxiredoxin 5)
- PTHLH (parathyroid hormone like hormone)
- RNF6 (ring finger protein 6)
